Gene list: pkcalpha
Species: Homo sapiens
Database: Harmonizome dataset GeneRIF Biological Term Annotations
Set type: biological term
Association: gene-biological term associations from literature-supported statements describing functions of genes
Measurement: association by literature curation

Genes (119):
- WT1 (WT1 transcription factor)
- PRKCQ (protein kinase C theta)
- TLR5 (toll like receptor 5)
- TRPV1 (transient receptor potential cation channel subfamily V member 1)
- RHOA (ras homolog family member A)
- TRPC6 (transient receptor potential cation channel subfamily C member 6)
- PRNP (prion protein (Kanno blood group))
- NPHS1 (NPHS1 adhesion molecule, nephrin)
- PRKCG (protein kinase C gamma)
- NFAT5 (nuclear factor of activated T cells 5)
- MMP9 (matrix metallopeptidase 9)
- CCR7 (C-C motif chemokine receptor 7)
- HRH3 (histamine receptor H3)
- SDC4 (syndecan 4)
- PPP2R5A (protein phosphatase 2 regulatory subunit B'alpha)
- MMP1 (matrix metallopeptidase 1)
- TERT (telomerase reverse transcriptase)
- NOS3 (nitric oxide synthase 3)
- NCF1 (neutrophil cytosolic factor 1)
- ADAM17 (ADAM metallopeptidase domain 17)
- ERBB2 (erb-b2 receptor tyrosine kinase 2)
- NFKB1 (nuclear factor kappa B subunit 1)
- SRC (SRC proto-oncogene, non-receptor tyrosine kinase)
- RALB (RAS like proto-oncogene B)
- IL1R1 (interleukin 1 receptor type 1)
- CDKN2B (cyclin dependent kinase inhibitor 2B)
- IL2 (interleukin 2)
- MIR203A (microRNA 203a)
- TLR2 (toll like receptor 2)
- PPARG (peroxisome proliferator activated receptor gamma)
- MYD88 (MYD88 innate immune signal transduction adaptor)
- AKT1 (AKT serine/threonine kinase 1)
- CYSLTR1 (cysteinyl leukotriene receptor 1)
- IGF1R (insulin like growth factor 1 receptor)
- SDCBP (syndecan binding protein)
- CREB1 (cAMP responsive element binding protein 1)
- MT3 (metallothionein 3)
- RAC1 (Rac family small GTPase 1)
- ATM (ATM serine/threonine kinase)
- ARL2BP (ARF like GTPase 2 binding protein)
- TNF (tumor necrosis factor)
- PRKCE (protein kinase C epsilon)
- PLD1 (phospholipase D1)
- EIF4G1 (eukaryotic translation initiation factor 4 gamma 1)
- PIK3CG (phosphatidylinositol-4,5-bisphosphate 3-kinase catalytic subunit gamma)
- PLCG1 (phospholipase C gamma 1)
- FOXO3 (forkhead box O3)
- SLC9A3 (solute carrier family 9 member A3)
- WNT5A (Wnt family member 5A)
- CSF2 (colony stimulating factor 2)
- SLC22A8 (solute carrier family 22 member 8)
- SLC22A6 (solute carrier family 22 member 6)
- MAPK1 (mitogen-activated protein kinase 1)
- PRKCA (protein kinase C alpha)
- LACRT (lacritin)
- UGT2B15 (UDP glucuronosyltransferase family 2 member B15)
- EZR (ezrin)
- LMNA (lamin A/C)
- APPL1 (adaptor protein, phosphotyrosine interacting with PH domain and leucine zipper 1)
- HBEGF (heparin binding EGF like growth factor)
- PTGS2 (prostaglandin-endoperoxide synthase 2)
- PRKACA (protein kinase cAMP-activated catalytic subunit alpha)
- MAPK3 (mitogen-activated protein kinase 3)
- ICAM1 (intercellular adhesion molecule 1)
- SOX9 (SRY-box transcription factor 9)
- TP53 (tumor protein p53)
- PLA2G4A (phospholipase A2 group IVA)
- PRKCH (protein kinase C eta)
- CDKN1B (cyclin dependent kinase inhibitor 1B)
- PTK2 (protein tyrosine kinase 2)
- G3BP2 (G3BP stress granule assembly factor 2)
- IL6 (interleukin 6)
- MAPK8 (mitogen-activated protein kinase 8)
- PTEN (phosphatase and tensin homolog)
- PRKCD (protein kinase C delta)
- PRKCB (protein kinase C beta)
- ATP2A2 (ATPase sarcoplasmic/endoplasmic reticulum Ca2+ transporting 2)
- MKNK1 (MAPK interacting serine/threonine kinase 1)
- AGT (angiotensinogen)
- DLG1 (discs large MAGUK scaffold protein 1)
- ANXA6 (annexin A6)
- CAV1 (caveolin 1)
- STC1 (stanniocalcin 1)
- ITGA5 (integrin subunit alpha 5)
- PDGFRB (platelet derived growth factor receptor beta)
- MIR200B (microRNA 200b)
- ETS1 (ETS proto-oncogene 1, transcription factor)
- CDKN2A (cyclin dependent kinase inhibitor 2A)
- MZF1 (myeloid zinc finger 1)
- ERCC1 (ERCC excision repair 1, endonuclease non-catalytic subunit)
- BDNF (brain derived neurotrophic factor)
- CCND1 (cyclin D1)
- EGFR (epidermal growth factor receptor)
- SLC8A1 (solute carrier family 8 member A1)
- VWF (von Willebrand factor)
- FOXM1 (forkhead box M1)
- FN1 (fibronectin 1)
- ELK1 (ETS transcription factor ELK1)
- PRKD1 (protein kinase D1)
- PLCB1 (phospholipase C beta 1)
- VEGFA (vascular endothelial growth factor A)
- SLC7A2 (solute carrier family 7 member 2)
- NR1H4 (nuclear receptor subfamily 1 group H member 4)
- VIM (vimentin)
- GNAQ (G protein subunit alpha q)
- IDS (iduronate 2-sulfatase)
- HBG1 (hemoglobin subunit gamma 1)
- ITGB1 (integrin subunit beta 1)
- SYK (spleen associated tyrosine kinase)
- CTNND1 (catenin delta 1)
- CD55 (CD55 molecule (Cromer blood group))
- ARHGDIB (Rho GDP dissociation inhibitor beta)
- NOX5 (NADPH oxidase 5)
- CRP (C-reactive protein)
- LRP1 (LDL receptor related protein 1)
- PRKCZ (protein kinase C zeta)
- ABCB1 (ATP binding cassette subfamily B member 1)
- TGM2 (transglutaminase 2)
- PLCG2 (phospholipase C gamma 2)
